TAS2R60 (Homo sapiens): relations recorded in curated interaction databases

TAS2R60 interacts with DAPK1 (IntAct/BioGRID) [PMID 29513927]; LRRK2 (IntAct/BioGRID) [PMID 29513927]; MFHAS1 (IntAct/BioGRID) [PMID 29513927].